Organism: Mus musculus
Source: Gene Ontology annotations
Aspect: biological process
Evidence codes: IBA biological aspect of ancestor; IDA direct assay; IEA electronic annotation; IMP mutant phenotype; ISO sequence orthology; ISS sequence or structural similarity

Genes annotated directly (40):
- Wnt10a (WNT family member 10A): involved in, IEA; ISO
- Krt17 (keratin 17): involved in, IMP PMID:12050118
- Rhbdf2 (rhomboid 5 homolog 2): involved in, IMP PMID:25546423
- Lamc1 (laminin, gamma 1): involved in, IMP PMID:27234308
- Dsc1 (desmocollin 1): involved in, IMP PMID:11714727
- Krt28 (keratin 28): involved in, IBA
- Atp7a (ATPase, copper transporting, alpha polypeptide): acts upstream of or within, IMP PMID:2473662
- Fgf10 (fibroblast growth factor 10): acts upstream of or within, IMP PMID:11062007
- Trp63 (transformation related protein 63): acts upstream of or within, IMP PMID:16524929
- Igfbp5 (insulin-like growth factor binding protein 5): acts upstream of or within, IMP PMID:16024235
- Shh (sonic hedgehog signaling molecule): acts upstream of or within, IMP PMID:11520664; IMP PMID:14623238; IMP PMID:9768360
- Fgf7 (fibroblast growth factor 7): acts upstream of or within, IMP PMID:11098134
- Krt25 (keratin 25): acts upstream of or within, IMP PMID:17920809 | involved in, IBA
- Ctsl (cathepsin L): acts upstream of or within, IMP PMID:11023992
- Foxe1 (forkhead box E1): acts upstream of or within, IMP PMID:15367491
- Tgfb2 (transforming growth factor, beta 2): involved in, IMP PMID:10433821
- Smo (smoothened, frizzled class receptor): acts upstream of or within, IMP PMID:17199044
- Pla2g10 (phospholipase A2, group X): involved in, IMP PMID:21266583
- Bcl2 (B cell leukemia/lymphoma 2): involved in, IMP PMID:8402909
- Gsdma3 (gasdermin A3): acts upstream of or within, IMP PMID:15475261
- Dlx3 (distal-less homeobox 3): involved in, IMP PMID:18684741
- Tmem79 (transmembrane protein 79): acts upstream of or within, IMP PMID:24084074
- Fst (follistatin): acts upstream of or within, IMP PMID:12514121
- Ctnnb1 (catenin beta 1): acts upstream of or within, IMP PMID:11371349; IMP (results in morphogenesis of hair follicle) PMID:24309208; IMP (results in morphogenesis of vibrissa follicle) PMID:24309208
- Naglu (alpha-N-acetylglucosaminidase (Sanfilippo disease IIIB)): acts upstream of or within, IMP PMID:19632871
- Notch1 (notch 1): acts upstream of or within, IMP (results in morphogenesis of hair inner root sheath) PMID:15525534; IMP (results in morphogenesis of hair shaft) PMID:15978571
- Runx1 (runt related transcription factor 1): acts upstream of or within, IMP PMID:17011173
- Dicer1 (dicer 1, ribonuclease type III): acts upstream of or within, IMP PMID:16682203
- Gorab (golgin, RAB6-interacting): acts upstream of or within, IMP (occurs in fibroblast; occurs in skin) PMID:26967474
- Krt27 (keratin 27): acts upstream of or within, IMP PMID:17920809 | involved in, IBA
- Fgfr2 (fibroblast growth factor receptor 2): acts upstream of or within, IMP PMID:14530295
- Ngfr (nerve growth factor receptor (TNFR superfamily, member 16)): acts upstream of or within, IMP PMID:10588868
- Runx3 (runt related transcription factor 3): acts upstream of or within, IMP PMID:15937937
- Intu (inturned planar cell polarity protein): acts upstream of or within, IMP PMID:22935613
- Sostdc1 (sclerostin domain containing 1): acts upstream of or within, IMP PMID:22509524
- Ext1 (exostosin glycosyltransferase 1): acts upstream of or within, IMP (part of skin development) PMID:25053416
- Snai1 (snail family zinc finger 1): acts upstream of or within, IDA PMID:15630473
- Gli2 (GLI-Kruppel family member GLI2): involved in, ISO
- Krt71 (keratin 71): involved in, IMP PMID:14573483; ISS; IEA; ISO
- Foxq1 (forkhead box Q1): acts upstream of or within, IMP PMID:11309849

GO term: hair follicle morphogenesis
The process in which the anatomical structures of the hair follicle are generated and organized.
Identifier: GO:0031069
Parent terms: is a anatomical structure morphogenesis; is a hair cycle process; part of hair follicle development; part of epidermis morphogenesis
